structural molecule activity conferring elasticity
Sus scrofa, Gene Ontology annotations

The action of a molecule that contributes to the structural integrity of a complex or assembly within or outside a cell, providing elasticity and recoiling.

Identifier: GO:0097493
Parent terms: is a structural molecule activity
Child terms with annotated genes: extracellular matrix constituent conferring elasticity (4)
Aspect: molecular function
Evidence codes: IEA electronic annotation

Genes annotated directly (1):
- AHNAK (AHNAK nucleoprotein): enables, IEA

Further genes annotated to more specific terms (4):
ELN, EMILIN1, EMILIN3, FBLN2
